Organism: Mus musculus
Source: miEAA, miRWalk GO mature

microRNAs (1):
mmu-miR-503-5p

microRNA set: GO0016712 oxidoreductase activity with incorporation or reduction of molecular oxygen reduced flavin or flavoprotein
